Alveolar_macrophage
Homo sapiens, Enrichr library Jensen TISSUES

Set type: genes or proteins expressed in a tissue or cell type
Resource: http://tissues.jensenlab.org/

Genes (10):
C3W5P5, CD86, CLEC7A, ITGAX, OR5M11, PLA2G15, SFTPB, SFTPC, SFTPD, ZNF511
